Disease: atrial heart septal defect 4
Species: Mus musculus
Database: Alliance of Genome Resources disease annotations
Description: An atrial heart septal defect type 4 that has material basis in mutation in the TBX20 gene.
Identifier: DOID:0110109
Synonyms: ASD4; atrial septal defect 4; TBX20-related condition; TBX20-RELATED DISORDER
Parent terms: is a atrial heart septal defect; is a genetic disease
Evidence codes: IEA electronic annotation

Associated genes (1):
- Tbx20 (T-box 20): implicated via orthology, IEA based on TBX20 (Hsa)
